neurodevelopmental disorder with microcephaly, seizures, and cortical atrophy
Drosophila melanogaster, Alliance of Genome Resources disease annotations

An autosomal recessive intellectual developmental disorder characterized by severe global developmental delay with poor motor and intellectual function apparent soon after birth; postnatal progressive microcephaly; and early-onset, frequent, and often intractable seizures that has material basis in homozygous or compound heterozygous mutation in the VARS1 gene on chromosome 6p21.

Identifier: DOID:0070755
Synonyms: NDMSCA; VARS1-related condition
Parent terms: is a autosomal recessive intellectual developmental disorder
Evidence codes: IEA electronic annotation

Associated genes (1):
- ValRS (Valyl-tRNA synthetase): implicated via orthology, IEA based on VARS1 (Hsa)
